Organism: Homo sapiens
Source: Harmonizome dataset DisGeNET Gene-Disease Associations
Set type: disease
Association: gene-disease associations curated from genetic association studies
Measurement: genetic association by data aggregation from genome-wide association and other genetic association studies

Genes (19):
PNPLA2, ACTB, PLVAP, PLXNA2, TNF, SERPINF1, MMP9, VEGFA, CRP, TNC, TTR, CFH, SMAD2, ARMS2, AMD1, DDIT4, HTRA1, MFGE8, C3

Gene set: Wet Age-Related Macular Degeneration
Link: https://www.disgenet.org/browser/0/1/0/C3888896
